Organism: Arabidopsis thaliana
Source: Gene Ontology annotations
Aspect: molecular function
Evidence codes: IBA biological aspect of ancestor; IDA direct assay; IEA electronic annotation

Genes annotated directly (4):
- AT5G46580 (pentatricopeptide (PPR) repeat-containing protein): enables, IDA PMID:26800847; IBA
- SVR7 (pentatricopeptide (PPR) repeat-containing protein): enables, IBA
- MEE49 (Ribosomal RNA processing Brix domain protein): enables, IEA; IBA
- IMP4 (Ribosomal RNA processing Brix domain protein): enables, IEA; IBA

GO term: rRNA primary transcript binding
Binding to an unprocessed ribosomal RNA transcript.
Identifier: GO:0042134
Synonyms: pre-rRNA binding
Parent terms: is a rRNA binding
